# NUR77

Organism: Homo sapiens
Source: Harmonizome dataset MotifMap Predicted Transcription Factor Targets
Set type: transcription factor
Association: target gene-transcription factor associations predicted using known transcription factor binding site motifs
Measurement: association by computational motif search

nuclear receptor subfamily 4, group A, member 1. This gene encodes a member of the steroid-thyroid hormone-retinoid receptor superfamily. Expression is induced by phytohemagglutinin in human lymphocytes and by serum stimulation of arrested fibroblasts. The encoded protein acts as a nuclear transcription factor. Translocation of the protein from the nucleus to mitochondria induces apoptosis. Multiple transcript variants encoding different isoforms have been found for this gene. [provided by RefSeq, Jan 2011] (NCBI Entrez Gene Database, 3164)

Genes (371):
SERTAD4, SPATA1, VASH2, MIR9-2, TBC1D24, HLTF-AS1, EPHA5, MAPK13, FERMT2, SIK2, SNN, RAI1, BSN, SYNGR1, CYC1, VSNL1, PARG, HSD3B7, FARSB, ARHGEF33, UBAP1, SH3GL2, MAST4, SNORA31, ATXN2L,
CBFA2T2, DLGAP4, ATP2A1, FRAS1, SERPINF1, RALA, MIR320A, SEZ6L2, DENND1B, MIR190B, PDZD7, ADCYAP1R1, ZBTB43, GMFG, ITGA10, DAPK2, NTMT1, USP3, CNTLN, CCNE1, NSD3, NXPH1, ATP5F1B, PLEKHD1, HES1,
MAP7D1, DDX41, GPM6B, CCDC47, HERC3, MIR107, WDR88, MTTP, PCSK6, MIPOL1, MTNAP1, NUMA1, SLC25A41, BANF1, YIF1A, AMD1, EYA4, SCARNA17, CSF1R, SLC37A2, GAPDH, HJV, MSANTD3, COX5B, FRMD5,
MADD, CLPTM1, FOSL2, CHST11, HLF, SORT1, PDE8A, MBD6, NFASC, PNCK, HOXC10, RNF139, GAD2, RNASEH2C, KMT2E, SF1, NBEAL2, SLC25A11, ADORA1, NDUFB5, TET2, LOC149950, DHTKD1, TARBP2, MOGS,
PTPN22, LMBR1L, CD1D, GLRX5, LTBR, APBB1, CTRC, CDK16, KIAA1217, ABHD17C, LINC00880, SNORA9, MIR22, FARSA, COX4I1, NCOR1, TMEM72, SAFB, EPS8L2, PKD1L2, CCDC60, ANO4, NCDN, LOC100652824, MIR4679-1,
FANCG, ZDHHC1, NRG1, PLP1, MINK1, MRAP, SPEG, PHF12, TOMM40, RDH8, ARHGAP24, NOS3, ARAP1, FUNDC2, MBTPS2, TMEM161B-DT, ALDOC, MCRIP2, MICOS10-NBL1, MIR548AL, HOXC13, KRT10-AS1, CTDSP1, UBA1, LOC642366,
RHOT1, TRAC, LSM4, PKP4, PPP2R5E, LHB, PAX9, LIMCH1, DOK5, BICC1, FUS, COL6A6, CDKL5, WWC1, PPM1L, MIR1231, GDPD1, PPFIA2, ZBTB48, ELP5, SYT17, MDK, CHCHD10, NCLN, MFF,
LOC100288911, ANAPC15, ZDHHC24, RHOQ, MIR4646, RPL23P8, EOMES, NHSL3, DOK6, ACTN2, CYP19A1, SPTBN1, URB2, PPM1G, MED12, PNRC1, STK32A, DNAI1, AFG1L, GRIA2, HPX, POLR3GL, AMPD2, MIR3652, FGF4,
SETD5, MAP3K2, CCDC62, LINC00326, KCNJ12, FBXL17, SART3, SH2B1, RND3, CLEC11A, STRC, TLN1, KCNC1, MIR4801, TOX2, PPM1B, SNRPA, FGFR4, KLHL36, COMTD1, STXBP2, ROCK2, KCNQ2, ARID4B, ARHGEF2,
HAVCR2, FOXD3, SLC4A8, NFIX, FLYWCH1, MRTFB, MIR3940, MED24, WNK4, CELSR3, KCNIP3, AMPD3, MAPK10, MIR4505, SLC12A1, BAHD1, ARSG, DIO1, CLCNKA, WWP1, RAP2C, XPC, ATP1B1, TIMM17A, FAM53C,
MIR153-2, GABRG2, CNKSR2, MICOS10, HOXA4, SIRT7, KCNS2, ATP5PB, TMCC2, ALDOA, NRXN3, HSD17B8, ANXA2, ACTL6B, PTGFRN, ITGA5, NAXE, RASAL1, PPP1R16B, SAMD10, GHR, APEX2, RTP3, H3-3A, SEMA4B,
VAMP2, CASP7, GRIK1, KDM2A, MFN1, BCDIN3D-AS1, HOXA2, MDH1, COX6A1, PITX2, MIR921, DLGAP1-AS1, WNK2, DYRK1B, LIN28B, RIMS1, MIR670, AMIGO1, SNORD59A, DHRS11, TATDN2, TLCD5, CACNB2, RGS3, TBX5-AS1,
FMNL1, HSPE1, CAMK2N2, CCL20, MIR3622A, MAP3K3, MAP2K7, C5orf63, GRK5, FAM81A, CHI3L1, SP2, ELN, CAST, VWA8-AS1, SLC16A10, AVEN, AGL, HSPE1-MOB4, MTX2, TRIM67, EML2, ABCA15P, ADPGK-AS1, FIGN,
RXRB, GRIK5, CC2D2A, WASL, PDIA3, KIAA1614, FSTL3, RAB5B, NCAM1, ZNF638, PABPC1L, RPRD2, HSD11B2, RIN2, FAM199X, NALF2, PCGF5, HDAC8, ACER2, PLCXD2, TAB1, SYT16, TIMM23B, TRIB1, ABCG2,
SCUBE1, LARP1, SNPH, STRIP2, RANBP1, NYAP1, FBH1, TMEM182, SFXN5, TIMM23, CDK4, TCF7L2, ADCY4, GMPPA, PI4K2A, RNF123, PDHX, SLC39A7, CHL1, MIR4655, SERPINI1
